uridine phosphorylase activity
Drosophila melanogaster, Gene Ontology annotations

Catalysis of the reaction: uridine + phosphate = uracil + alpha-D-ribose 1-phosphate.

Identifier: GO:0004850
Parent terms: is a pyrimidine-nucleoside phosphorylase activity
Aspect: molecular function
Evidence codes: IBA biological aspect of ancestor; IEA electronic annotation

Genes annotated directly (3):
- CG3788 (uncharacterized protein): enables, IEA; IBA
- CG6330 (uncharacterized protein): enables, IEA; IBA
- CG17224 (uncharacterized protein): enables, IEA; IBA
